phosphatidylinositol-4-phosphate binding
Canis lupus familiaris, Gene Ontology annotations

Binding to phosphatidylinositol-4-phosphate, a derivative of phosphatidylinositol in which the inositol ring is phosphorylated at the 4' position.

Identifier: GO:0070273
Parent terms: is a anion binding; is a phosphatidylinositol phosphate binding
Aspect: molecular function
Evidence codes: IBA biological aspect of ancestor; IEA electronic annotation; ISS sequence or structural similarity

Genes annotated directly (3):
- GOLPH3 (golgi phosphoprotein 3): enables, IEA; IBA
- GOLPH3L (golgi phosphoprotein 3 like): enables, IEA; IBA
- PLEKHA8 (pleckstrin homology domain containing A8): enables, IEA; ISS

Genes annotated directly: enables, IEA (13):
- OSBPL5 (oxysterol binding protein like 5)
- ARFIP1 (ADP ribosylation factor interacting protein 1)
- PLA2G4E (phospholipase A2 group IVE)
- SH3PXD2B (SH3 and PX domains 2B)
- RS1 (retinoschisin 1)
- ARFIP2 (ADP ribosylation factor interacting protein 2)
- A0A8I3MNU4
- A0A8I3NEP4
- RUBCNL (rubicon like autophagy enhancer)
- PLEKHA3 (pleckstrin homology domain containing A3)
- LANCL2 (LanC like glutathione S-transferase 2)
- JPH2 (junctophilin 2)
- OSBP (oxysterol binding protein)

Genes annotated directly: enables, IBA; IEA (5):
GSDMA, GSDMD, PLEKHA5, GSDMC, SESTD1
